Organism: Danio rerio
Source: FishEnrichr library GO Biological Process 2018
Set type: genes annotated to a Gene Ontology biological process

Genes (51):
osr1 csf3a edn1 tgfb1a kita npas4l vhl alcama fgf8a prdm16 tal1 nop14 pdgfrb nos1 smarca4a hal snrnp70 jarid2b hoxb5b tgfb1b cdh2 prdm1a capzb hmgcs1 wnt16
hdac1 metap2b pdcd2 med14 lrsam1 wdr43 shha mettl22 csf3b fev meox1 ncor2 etsrp tgfb3 tbx16 nr5a2 il6 pnn batf plcg1 hand2 gata2b tgfbr2b myca ap2a1
sf3a3

Gene set: stem cell differentiation (GO:0048863)
